Gene list: Dihydropteridine reductase deficiency
Species: Homo sapiens
Database: Enrichr library Rare Diseases AutoRIF ARCHS4 Predictions
Set type: genes associated with a disease
Resource: https://amp.pharm.mssm.edu/geneshot/

Genes (200):
CFHR3, CYP4F2, APOF, SERPINA4, C8A, SERPING1, C3, FETUB, ILRUN, CLPTM1, PON1, C5, FGA, NR1I2, APCS, ADH1C, SLC38A3, SHMT1, ADH6, C3P1, HAO2, VTN, HGFAC, OGDHL, ITIH3,
F2, AGXT2, APOC4, ARG1, ITIH1, ACOT12, MAOB, APOH, ADH1B, NAGLU, UGT2B7, PAH, SERPINA7, C8B, CYP4A22, CYP2C9, PCK2, SLC22A1, RP4-608O15.3, ABCB4, PROC, SAA4, CYP2C8, GLUD1, G6PC1,
TMEM63B, CYP2D6, APOC1, PLEKHM2, CPB2, TMBIM1, POR, INHBC, ALB, SLC39A14, GYS2, SLC22A7, TDO2, SLCO2B1, ORM1, PLGLB2, CFHR4, CRAT, MAT1A, CYP2C18, SDS, RP5-966M1.6, ACADVL, SLCO1B1, ADH1A,
MLXIPL, ASGR2, CFHR5, FGG, BHMT2, APOC3, SERPINA1, GJB1, SERPINC1, PLG, AMBP, AFM, MST1, GBP7, C2, F9, C4B, SLC2A2, APOC2, HSD17B6, EHHADH, CYP8B1, GC, CYP4A11, UROC1,
ASL, ORM2, RGN, SERPIND1, ACSM2B, APOC4-APOC2, CERS2, CYP27A1, TST, ITIH4, C9, SEC16B, UGT1A9, KNG1, NUCB1, KIF1C, ATRN, NFE2L1, OAF, ABCG8, CYP2J2, ACSM2A, HPD, SLC10A1, HPN,
OGDH, FTCD, OTC, AGXT, F7, GLYAT, APOA5, TMEM176A, DPYS, AGT, TOLLIP, SELENOP, PRODH2, CYP2E1, ACOX2, CES1, HPX, BHMT, SLC25A47, LDHD, FGL1, CFB, UGT1A4, SERPINF2, SLC28A1,
GLYCTK, ALDH4A1, AKR1C4, TMPRSS6, CFHR2, MBL2, BAAT, UGT2B10, RBP4, OSGIN1, PC, SERPINA11, C4BPA, F13B, GPT, C6, GNMT, ADH4, MTND4P20, F12, A1CF, HP, UGT2B4, SEPHS2, C4A,
NR1H4, GATM, SLC66A2, EPHX1, BOK, AOX1, LAMP1, HPR, ACSM5, MTARC2, FGB, CYP2A6, F11, ANGPTL3, TF, ANG, ARHGEF10L, HGD, SDF4, HRG, GRINA, HAO1, AADAC, FMO3, PCYT2
